# beta-ketothiolase deficiency

Organism: Rattus norvegicus
Source: Rat Genome Database disease ontology annotations
Evidence codes: ISO sequence orthology

An amino acid metabolic disorder characterized by inability to process isoleucine and ketones, has symptom recurrent ketoacidotic attacks in infancy marked by vomiting, lethargy, dehydration, and seizures, and has material basis in mutation in the ACAT1 gene of chromosome 11q22.3 responsible for producing the ACAT1 enzyme in mitochondria, which processes isoleucine and ketones.

Genes annotated directly (1):
- Acat1 (acetyl-CoA acetyltransferase 1): ISO from CTD; ISO from OMIM; ISO from ClinVar PMID:11161836

Identifier: DOID:14723
Synonyms: 2-alpha-methyl-3-hydroxybutyricacidemia; 2-methyl-3-hydroxybutyric acidemia; 2-methyl-3-hydroxybutyricacidemia; 3-alpha-ketothiolase deficiency; 3-Alpha-Ktd Deficiency; 3-Alpha-Oxothiolase Deficiency
Parent terms: is a autosomal recessive disease; is a amino acid metabolic disorder
